Influenza
Homo sapiens, Harmonizome dataset DISEASES Experimental Gene-Disease Association Evidence Scores 2025

A viral infectious disease that results_in infection, located_in respiratory tract, has_material_basis_in Influenzavirus A, has_material_basis_in Influenzavirus B, or has_material_basis_in Influenzavirus C, which are transmitted_by droplet spread of oronasal secretions during coughing, sneezing, or talking from an infected person. It is a highly contagious disease that affects birds and mammals and has_symptom chills, has_symptom fever, has_symptom sore throat, has_symptom runny nose, has_symptom muscle pains, has_symptom severe headache, has_symptom cough, and has_symptom weakness. (Human Disease Ontology, DOID_8469)

Set type: disease
Association: gene-disease associations by integrating evidence from experimental studies
Measurement: genetic association by data aggregation from genome-wide association and other genetic association studies

Genes (69):
PTPRR, DLG2, B4GALT1, BAG1, CHMP5, NFX1, SPINK4, SPRED2, ACTR2, DMD, GTF2IRD1, GTF2I, SERHL2, CYB5R3, POLDIP3, ATP5MGL, RRP7A, LINGO2, PNLIPRP3, CCDC172, L3MBTL3, TMEM244, SAMD3, ARAP2, DTHD1,
STOX2, ENPP6, CALML6, PRKCZ, GABRD, GNB1, CFAP74, TMEM52, TEX26, MEDAG, TMPRSS11F, PRR3, PPP1R10, ABCF1, C6orf136, MRPS18B, DHX16, ATAT1, GNL1, PDCD6IP, ESYT2, SCYGR4, SCYGR3, SCYGR2, AGFG1,
GIPC2, DNAJB4, ADAM12, DDX18, GTF2H4, SFTA2, MUCL3, VARS2, MUC21, MUC22, ADD2, CD207, FIGLA, CLEC4F, CRY1, RIC8B, MTERF2, TMEM263, ADGRL2
